regulation of interleukin-13 production
Danio rerio, Gene Ontology annotations

Any process that modulates the frequency, rate, or extent of interleukin-13 production.

Identifier: GO:0032656
Synonyms: regulation of IL-13 production
Parent terms: is a regulation of cytokine production
Regulates: regulates interleukin-13 production
Aspect: biological process
Evidence codes: IMP mutant phenotype

Genes annotated directly (2):
- tet1 (tet methylcytosine dioxygenase 1): acts upstream of or within, IMP PMID:27418527
- tet3 (tet methylcytosine dioxygenase 3): acts upstream of or within, IMP PMID:27418527
